Phenotype: protein ubiquitination
Species: Danio rerio
Database: ZFIN single-gene phenotypes, by affected structure or process
Description: The process in which one or more ubiquitin groups are added to a protein.
Identifier: GO:0016567
Synonyms: protein ubiquitinylation; protein ubiquitylation
Parent terms: is a protein modification by small protein conjugation
Aspect: biological process

Genes whose perturbation gives this phenotype (2):
- gne (glucosamine (UDP-N-acetyl)-2-epimerase/N-acetylmannosamine kinase): (increased magnitude) gne<rm4/rm4> ZDB-PUB-221115-3
- lama2 (laminin subunit alpha 2): (increased occurrence) lama2<teg15a/teg15a> ZDB-PUB-210928-11
